# presynapse organization

Organism: Homo sapiens
Source: Harmonizome dataset GO Biological Process Annotations 2025
Set type: biological process
Association: gene-biological process associations from curated gene annotations
Measurement: association by literature curation

Genes (13):
- C5AR1 (complement C5a receptor 1)
- CLASP2 (cytoplasmic linker associated protein 2)
- DVL1 (dishevelled segment polarity protein 1)
- FZD1 (frizzled class receptor 1)
- NLGN1 (neuroligin 1)
- NLGN2 (neuroligin 2)
- NLGN3 (neuroligin 3)
- NLGN4X (neuroligin 4 X-linked)
- NLGN4Y (neuroligin 4 Y-linked)
- PTPRD (protein tyrosine phosphatase receptor type D)
- WNT3A (Wnt family member 3A)
- WNT5A (Wnt family member 5A)
- WNT7A (Wnt family member 7A)

Link: http://amigo.geneontology.org/amigo/term/GO:0099172
